Organism: Rattus norvegicus
Source: miEAA, GO Annotations indirect mature

microRNAs (2):
rno-let-7a-5p, rno-miR-18a-5p

microRNA set: cellular response to hydrostatic pressure (GO:0071464)
